# tRNA (guanine(10)-N2)-methyltransferase activity

Organism: Danio rerio
Source: Gene Ontology annotations
Aspect: molecular function
Evidence codes: IEA electronic annotation

Catalysis of the reaction: guanosine(10) in tRNA + S-adenosyl-L-methionine = H+ + N(2)-methylguanosine(10) in tRNA + S-adenosyl-L-homocysteine.

Genes annotated directly (1):
- trmt11 (tRNA methyltransferase 11): enables, IEA

Identifier: GO:0160102
Synonyms: tRNA (guanine(10)-N(2))-methyltransferase activity; tRNA (guanosine(10)-N(2))-methyltransferase activity
Parent terms: is a N-methyltransferase activity; is a tRNA (guanine) methyltransferase activity
